# Tay-Sachs disease, juvenile form

Organism: Homo sapiens
Source: Orphanet rare diseases and associated genes

Associated genes (1):
- HEXA (hexosaminidase subunit alpha): disease-causing germline mutation(s)

Identifier: ORPHA:309185
Parent terms: is a Tay-Sachs disease
